Organism: Mus musculus
Source: Rat Genome Database disease ontology annotations
Evidence codes: IAGP association of genotype and phenotype; IEP expression pattern; IMP mutant phenotype; ISO sequence orthology

Genes annotated directly (195):
- Mmp3: treatment, ISO PMID:24194350
- Itga2: susceptibility, ISO PMID:25207168
- Ank2: ISO from CTD PMID:29531354
- Pde4d: ISO PMID:14517540; ISO PMID:16675738; ISO PMID:16825591; 2 more
- Itgav: ISO from CTD PMID:9445356
- Ache: disease progression, ISO PMID:20464061
- Enpp1: susceptibility, ISO PMID:23422753
- Hgf (hepatocyte growth factor): treatment, ISO PMID:16421510
- Itgam: treatment, ISO PMID:12805500
- Igf1: ISO PMID:15567334 | severity, ISO PMID:16882751
- F12: susceptibility, ISO PMID:15232129
- Src: ISO PMID:19741150
- Nostrin: ISO PMID:11489260
- Ndfip1: ISO PMID:22417925
- Hdac9: ISO from CTD PMID:22306652
- F5: ISO from ClinVar PMID:11950065; ISO from CTD PMID:15534175
- Ndufc2: ISO PMID:26888427 | susceptibility, ISO PMID:26888427
- Pdgfra: ISO PMID:15342968
- Ednra: ISO PMID:17597600; ISO from CTD PMID:29531354
- Nefl: ISO PMID:29967576
- Myh15: ISO PMID:19752551
- Avp: ISO PMID:15897635
- Adamts12: susceptibility, ISO PMID:22990015
- Npy1r: ISO PMID:10891620
- Hdac4: ISO PMID:24657831
- Pde5a: ISO PMID:19729580
- Abo: ISO from CTD PMID:29531354
- Ptger4: IMP PMID:21965326
- Ephx2: ISO PMID:18086949 | susceptibility, ISO PMID:18323494; ISO PMID:20065888
- Apoh: ISO PMID:14595478
- Sod1: ISO from CTD PMID:10698074
- Retn: ISO PMID:19269054
- Ahsg: ISO PMID:19029462
- Gm13201: ISO PMID:31175347
- Bche: ISO PMID:20464061
- Nr3c1 (nuclear receptor subfamily 3, group C, member 1): ISO PMID:20858282
- Il1rn: ISO from CTD PMID:12374626; ISO PMID:22781338
- Foxf2: ISO from CTD PMID:29531354
- Wnt2b: ISO from CTD PMID:29531354
- Cxcl1 (C-X-C motif chemokine ligand 1): ISO PMID:21124781
- Mmp12: ISO from CTD PMID:29531354
- Itgb3: ISO PMID:15678115; ISO PMID:20846430; ISO from CTD PMID:9445356
- Abcc8: ISO PMID:17673715
- Igf1r (insulin-like growth factor I receptor): ISO PMID:18477064
- Tnni3: ISO PMID:15604421
- Erbb4: ISO PMID:15694257
- Aldoc (aldolase C, fructose-bisphosphate): ISO PMID:17053973
- Ldlr: susceptibility, ISO PMID:19589204
- Apod (apolipoprotein D): ISO PMID:17851453
- Ager: susceptibility, ISO PMID:16728681 | treatment, ISO PMID:21683770
- Prpf8: ISO from CTD PMID:29531354
- Angpt2: ISO PMID:15637314
- Prkaa2: ISO from CTD PMID:20847317
- Kl: ISO PMID:15677572
- Vkorc1: ISO from CTD PMID:16549638
- Mmp9: ISO PMID:16690896; ISO PMID:19556529
- S100b: severity, ISO PMID:17706250; ISO PMID:19959621
- Fcgr3 (Fc receptor, IgG, low affinity III): susceptibility, ISO PMID:19357503; ISO PMID:20034444
- Il6: ISO PMID:14512079; ISO from CTD PMID:18319729
- Rgs7: ISO from CTD PMID:29531354
- Plat: ISO from CTD PMID:10171637; ISO PMID:17689411; ISO PMID:7477192
- Kif6: ISO PMID:19752551
- Ucp2: ISO from CTD PMID:12858170; ISO PMID:12858170
- Paox: ISO from CTD PMID:16269634
- Ccl2: ISO PMID:15308783; ISO PMID:18473828
- Ngf: ISO PMID:19061539
- Bdnf: treatment, ISO PMID:34284448
- Adipoq: IEP PMID:19699724; ISO PMID:20047566
- F13a1: ISO PMID:11692020
- Gas6: ISO PMID:15108283
- Rnls: ISO PMID:21964580
- Lcn2: ISO PMID:24916903
- Gstm1: susceptibility, ISO PMID:23590899
- mt-Tl1: ISO from ClinVar PMID:10799437
- Pla2g7: ISO PMID:19644070; ISO from CTD PMID:21356620
- Ifng: ISO PMID:31465536
- Alb: ISO from CTD PMID:14514741 | disease progression, ISO PMID:8291969
- Vegfa: ISO PMID:11585245
- Fbn1: ISO from ClinVar PMID:10533071
- Edn1: ISO from CTD PMID:20083630
- Il10: ISO PMID:23981596 | severity, IAGP PMID:15894335 | treatment, ISO PMID:23786953
- Icam1: ISO from CTD PMID:20083630 | treatment, ISO PMID:10066862
- Agxt2: ISO PMID:25245031
- Il1b: ISO from CTD PMID:10950380
- Ascl1: ISO PMID:16730914
- Nos1: ISO PMID:19408167
- Apoa1: ISO from CTD PMID:19433014
- Sh2b3: ISO from CTD PMID:29531354
- Cd63: ISO PMID:19233449
- Gfap: severity, ISO PMID:19959621
- Adm: ISO PMID:21695352
- Adamts2: susceptibility, ISO PMID:22990015
- Il4ra: disease progression, ISO PMID:24386991 | susceptibility, ISO PMID:14615367
- Pde3a: ISO from CTD PMID:29531354
- Sh3pxd2a: ISO from CTD PMID:29531354
- Pth: ISO PMID:23460043
- Tlr4: ISO PMID:20001205
- F8: ISO PMID:15202164
- Lif: ISO PMID:18042242
- Tbx3: ISO from CTD PMID:29531354
- Mif: ISO PMID:19131653
- Nppa: susceptibility, ISO PMID:10525492; ISO PMID:15017020; ISO PMID:25452597
- Jak2: ISO PMID:18079966
- Hmox1: ISO PMID:14753445
- Hmgcr: ISO PMID:16316970
- Vcam1: susceptibility, ISO PMID:12393616
- Pak1: ISO PMID:17997827
- H2-Ab1: susceptibility, ISO PMID:12373032
- Mapk8: ISO PMID:10773432
- Htr4 (5 hydroxytryptamine (serotonin) receptor 4): ISO from CTD PMID:7886817
- Cd40: ISO PMID:20456428
- Ptpn1: IEP PMID:32788467
- Hspa1b: ISO PMID:15992611
- Ppp1r15a: treatment, ISO PMID:24573692
- Cspg4: ISO PMID:21951366
- Mmp1b: ISO PMID:11720009
- Il18: ISO PMID:21171972
- Angpt1: ISO PMID:11822892; ISO PMID:17356562
- Agtr2: ISO PMID:19246705
- Kng2: susceptibility, ISO PMID:26159646
- Tnf: ISO from CTD PMID:10950380; ISO PMID:21171972 | susceptibility, ISO PMID:14615367
- Tgfb1: ISO from CTD PMID:12374626
- Cast: ISO PMID:20116408
- Prkcd: ISO PMID:17350602
- Acan: treatment, ISO PMID:24664200
- Naa15: ISO from ClinVar
- H2-Aa: susceptibility, ISO PMID:11798899
- Tspan2: ISO from CTD PMID:29531354
- Mmp2: ISO PMID:16599837; ISO PMID:19840223
- Bmp4: ISO PMID:16730912
- Kif5a: ISO from ClinVar PMID:27957547
- Pik3cg (phosphatidylinositol-4,5-bisphosphate 3-kinase catalytic subunit gamma): IMP PMID:21546487
- Zfhx3: ISO from CTD PMID:29531354
- Scnn1a: ISO PMID:15734793
- Nos3: ISO PMID:18234158 | susceptibility, ISO PMID:25263931 | treatment, ISO PMID:29152647
- Nos2: ISO from CTD PMID:20083630; ISO PMID:21171972
- Csf3: ISO PMID:17656664
- Zcchc14: ISO from CTD PMID:29531354
- Proz: ISO PMID:15879328
- Irf1: ISO from CTD PMID:12374626
- Smox: ISO from CTD PMID:16269634
- Cdk6: ISO from CTD PMID:29531354
- Casp2: ISO PMID:12067235
- Cyp11b2: ISO PMID:15894891
- F2: ISO from ClinVar PMID:14629473; ISO from CTD PMID:15534175; ISO PMID:21512172
- Pitx2: ISO from CTD PMID:29531354
- Apoe: ISO from GAD PMID:15118671
- Bcl2l1: IEP PMID:17301160
- Cd44: ISO PMID:16837837
- Cfh: ISO PMID:21695352
- Nkx2-5 (NK2 homeobox 5): ISO from CTD PMID:29531354
- Col4a1: ISO PMID:16374828
- Kdr: ISO PMID:20101028
- Ace: ISO from GAD PMID:15118671; ISO from CTD PMID:15534175; ISO PMID:21901125 | treatment, ISO PMID:15256675
- Ctnnb1: ISO PMID:18241848
- Casp3: ISO PMID:18463494
- Il4: ISO PMID:31465536
- Mthfr: ISO from CTD PMID:15534175; ISO PMID:15652605
- Gpx3: ISO PMID:10446087
- Agt: ISO from GAD PMID:15118671 | susceptibility, ISO PMID:11754397; ISO PMID:17299437
- Sell (selectin, lymphocyte): susceptibility, ISO PMID:21465128
- Cxcr3: ISO from CTD PMID:12374626
- Ntrk2: treatment, ISO PMID:34284448
- Tnfrsf11b: ISO PMID:17258300
- Hp: ISO PMID:12468764; ISO PMID:24567965
- Akt1: disease progression, IMP PMID:19440551
- Kcnk3: ISO from CTD PMID:29531354
- Lrch1: ISO from CTD PMID:29531354
- Fabp2 (fatty acid binding protein 2, intestinal): ISO PMID:10946885
- Pgf: IEP PMID:11939589
- Fga: ISO from CTD PMID:29531354
- Alox5ap: ISO from GAD PMID:15118671; ISO PMID:17922411; ISO PMID:19373490
- Kng1: susceptibility, ISO PMID:26159646
- Timp1 (tissue inhibitor of metalloproteinase 1): ISO PMID:9472898
- Hdac2 (histone deacetylase 2): ISO PMID:24657831; ISO PMID:31465536
- Mir494: severity, ISO PMID:31465536
- Esr2: treatment, ISO PMID:24406718
- Gfra1: ISO PMID:11476594
- Itga2b: ISO PMID:15678115; ISO from CTD PMID:9445356
- Fgg: susceptibility, ISO PMID:18278190
- Pon2: ISO PMID:12778447; ISO PMID:17406108
- Hdac1: ISO PMID:24657831
- Vwf: ISO from GAD PMID:15118671
- Casz1: ISO from CTD PMID:29531354
- Plau: ISO from CTD PMID:12742636
- Thbd: ISO PMID:20581778; ISO PMID:21645225
- Serpine1: ISO PMID:11450024
- H2-Eb1: susceptibility, ISO PMID:12373032
- Ptgs2: ISO PMID:15138244; ISO from CTD PMID:20083630
- Selp: IMP PMID:20122276
- Tgfa: ISO PMID:19248822
- Map3k7: treatment, IMP PMID:33434616
- Nedd4l: ISO PMID:22417925
- Fgb (fibrinogen beta chain): ISO from GAD PMID:15118671 | susceptibility, ISO PMID:18278190; ISO PMID:24107890
- Mmp1a: ISO PMID:11720009

Shown not to apply (3):
- Itga2 : no association, ISO PMID:12871362
- Mthfr : no association, ISO PMID:9840906
- Il10 : no association, ISO PMID:16323614

Further genes annotated to more specific terms (273):
A2m, Ace2, Acvr1, Acvr2b, Adk, Adnp, Adora1, Ahsp, Aif1, Aifm1, Ak1, Aldh2, Aldh7a1, Alox5, Ang, Anxa1, Ap2b1, Apaf1, Apoa5, Apob, App, Aqp4, Ar, Arc, Arrb2,
Atf3, Atp2b2, Bad, Bax, Bcan, Bcl2, Becn1, Bhmt, Bnip3, Bnip3l, Brinp3, C1qtnf6, C3, Cacna2d1, Calca, Calcrl, Camk2a, Cartpt, Casp6, Casp9, Cbs, Ccl3, Ccl7, Ccr5, Cd36,
Cd86, Cd8a, Cdk5, Cldn5, Col4a2, Cort, Creb1, Crh, Crlf2, Crp, Crtc1, Ctsb, Cul4b, Cxcl10, Cxcl2, Cxcr2, Cybb, Cyp2e1, Cyp2r1, Dcx, Dicer1, Dnah11, Dnmt1, Dnmt3a, Dynll1,
Ece1, Egr1, Egr2, Egr4, Eif2s1, Elane, Eng, Epcam, Ephb2, Epn1, Epo, Ercc6, F11, F7, Fadd, Fgf2, Fgf21, Folh1, Fos, Fshb, G6pdx, Gabra6, Gap43, Gapdh, Gch1,
Gdnf, Ghrl, Ghsr, Glul, Gnb2, Gp6, Gpnmb, Gpr17, Grin1, Grin2a, Grin2b, Grin3a, Grin3b, Grn, Grpel1, Gsk3b, Gsn, Gzmb, H19, H2-M2, H2-Q1, Hamp, Has2, Hba-a1, Hdac5,
Hif1a, Hmgb1, Hnf1a, Hnmt, Hspa4, Hspd1, Htr2b, Htra1, Htra2, Hvcn1, Ifnb1, Igf2, Ikbkb, Il11, Il13, Il15, Il2, Il22b, Il5, Il6ra, Il6st, Il7r, Ina, Inhba, Ireb2,
Irf4, Irf8, Itga9, Junb, Kalrn, Kcnk6, Kcnn4, Kif11, Lig3, Lipg, Lta, Ltc4s, Mag, Map2, Map3k5, Mapk1, Mapk3, Mapt, Mdk, Meis2, Mgp, Mir107, Mir132, Mir140, Mir145a,
Mir19a, Mir210, Mir21a, Mir223, Mir29b-1, Mir30a, Mir383, Mmp14, Mmp8, Msi1, mt-Co2, mt-Cytb, mt-Nd4, Mt3, Mtor, Mtr, Myrf, Nae1, Nampt, Ncam1, Ndufa13, Nefh, Nefm, Nes, Nfe2l2,
Nfkbia, Ngfr, Nod2, Notch3, Nox1, Npy, Nqo1, Nr1h3, Nrg1, Ogg1, Parg, Park7, Parp1, Pawr, Pbx1, Pdgfrb, Pdx1, Phactr1, Plaur, Pld1, Polb, Pon1, Ppp1r1b, Ppp2ca, Prcp,
Prkcg, Prkch, Proc, Pros1, Ptgis, Ptprz1, Rbfox3, Rbp4, Reln, Rgma, Rpl28, Runx1, S100a5, Scn7a, Serpinf1, Serping1, Serpinh1, Sh2d1a, Shh, Sirt1, Slc12a2, Slc1a2, Slc2a1, Slc6a1, Slc9a1,
Slpi, Smo, Snap91, Sod2, Sos1, Sphk2, Stat3, Tardbp, Tbxas1, Th, Tlr2, Tnfaip6, Tnfrsf1a, Tomm40, Tpcn2, Trem1, Tslp, Tyms, Unc13a, Upp1, Vim, Xdh, Xrcc1

Disease: stroke
A cerebrovascular disease that is characterized by disruption of blood flow to the brain resulting in damage to brain cells due to a lack of oxygen.
Identifier: DOID:0051061
Synonyms: Acute Cerebrovascular Accident; acute cerebrovascular accidents; Acute Stroke; Acute Strokes; Apoplexy; Brain Vascular Accident
Parent terms: is a cerebrovascular disease
Child terms with annotated genes: ischemic stroke (24); brain infarction (320); Lacunar Strokes (1)
